# SA node cell to atrial cardiac muscle cell communication

Organism: Sus scrofa
Source: Gene Ontology annotations
Aspect: biological process
Evidence codes: IEA electronic annotation

The process that mediates interactions between an SA node cardiomyocyte and its surroundings that contributes to the process of the SA node cardiomyocyte communicating with an atrial cardiomyocyte in cardiac conduction. Encompasses interactions such as signaling or attachment between one cell and another cell, between a cell and an extracellular matrix, or between a cell and any other aspect of its environment.

Genes annotated directly (1):
- ANK2 (ankyrin 2): involved in, IEA

Further genes annotated to more specific terms (2):
- HCN4 (hyperpolarization activated cyclic nucleotide gated potassium channel 4)
- SCN3B (sodium voltage-gated channel beta subunit 3)

Identifier: GO:0086070
Synonyms: SA node cardiac muscle cell to atrial cardiac muscle cell communication; SA node cardiomyocyte to atrial cardiomyocyte communication; SAN cardiomyocyte to atrial cardiomyocyte communication; sinoatrial node cardiomyocyte to atrial cardiomyocyte communication
Parent terms: is a cell communication involved in cardiac conduction
Child terms with annotated genes: SA node cell to atrial cardiac muscle cell signaling (2)
